Organism: Homo sapiens
Source: ChEA3 tissue library, osteoblast
Content: genes co-expressed with the factor in samples of this tissue

Co-expressed genes (300):
MDK, OR4D8P, SLC25A5P9, AGPAT1, BAX, SAA1, BEX3, TNFSF14, SEMA4D, TMEM216, RP11-795A2.2, MREG, MAP2K7, SAA2, MEP1AP4, OR51A10P, RP11-63K6.5, AKR1B1, SPTSSA, MED29, IDH2, ROM1, KRT38, ELF3, GYPC,
MMP27, GPX1, KCNH5, TMEM205, RP11-15E1.6, REXO4, RPS9, HSD17B1, GPX4, CNNM1, HLA-F, AVPR1A, RP11-494M8.1, RP11-655B23.1, OAF, RP11-702C7.2, STRA6, NOP53, GRPEL2P2, KRT18P9, RP11-48L13.1, OTULINL, GRTP1, PZP2P, BCRP4,
IFI6, JOSD2, SERINC2, TSSC2, TCEAL4, C3, CLUHP1, CTD-2230M5.3, DEFB129, KRTAP13-6P, MED15P4, NDUFA5P8, RP11-715L17.1, RPL7AP12, TIMM17BP1, TRIM51DP, CYB5A, ZNF768, IL32, ECH1, CYP24A1, SHE, PRSS59P, TDRD10, CPT1C,
CYP19A1, TMUB1, IFITM3, PLEKHA6, CD1D, KRTAP3-3, APOBEC3F, BPIFB5P, PRKG2, S1PR3, CIMAP1B, RARRES2, SULT1C2, IFITM1, RP11-44N12.4, POM121L1P, GLDN, SLC39A8, PIDD1, CASP1, WDR83, TWIST1, RPL13P2, RP5-875O13.6, ORM1,
HPSE2, PF4V1, AC008132.13, ANO4, FAAP20, CXCL14, BCAS1, AKR1B1P7, RPS28, TNFRSF10C, PDZK1IP1, ZSCAN22, WNT2, EGLN2, RP1-4G17.5, RPL28, DGAT2, BCRP3, AGTRAP, PKD1L2, SOCS1, NDUFS7, UBE2J2, ABHD8, RAB11B,
LINC02572, RP11-14J7.7, SAA3P, UGT1A3, CP, PHB1P4, RP11-203F10.1, RP11-497J7.4, SURF6, CLDN11, LGALS9, MEN1, PYCARD, CLIC6, TWIST2, PHYHD1, OR10Q1, G0S2, SHC3, ZNF843, DYNLL2, RPLP1, ENTREP3, LY6E, FIZ1,
SLC39A1, FYB1, PITX1, MTATP6P13, TMEM132A, TRAPPC1, HEXIM1, KRT82, SRSF4, RGMA, ZDHHC24, SLC15A3, TMEM91, TLE5, DDRGK1, MRPS26, CICP1, DENND2D, SAFB, SLC27A2, NFE2, AC007395.4, FAM47A, GM2AP2, OR6S1,
PRDX2P2, RP11-118D22.3, MSRB2, KCNIP3, ZNF385A, HYAL2, GAL3ST4, SERF2, RANBP3, POLR2L, FLYWCH1P1, AKR1B1P2, CHD3, GRAPL, SYNGR1, PABPN1, SART1, FLT3LG, EXPH5, FBLN2, LRP1B, LIPK, ORM2, ALDH1A1, PGAM2,
CLLU1-AS1, ENPP7P13, KRT8P28, RP11-561C5.7, RPL35AP33, CCDC85B, RP11-1035H13.3, RP11-104C4.4, CICP27, HEXD, EDNRB, RNF114, FOXF1, CTB-50L17.10, PRIMA1, KRTAP10-4, TAF10, SOX12, AKR1B1P8, CTB-186H2.2, DNAJA1P1, EI24P3, KIR2DS1, RP11-726G23.10, RPS20P5,
RPSAP35, SLC20A1P2, UNC93B8, ABCF2P2, AC010141.4, AC012493.1, CTC-550M4.1, CTD-2275D10.2, CTD-2335L22.6, GCNT1P2, IGHV3-35, IQCF5, OR2AP1, OR5BB1P, OR5W1P, POLR3KP1, MRM3P1, RP11-1360M22.10, RP11-142I2.1, RP11-294C11.1, RP11-341A11.3, RP11-441G8.1, RP11-598D12.5, RP11-630D6.1, RP11-646J21.7,
RP11-726G23.3, RP11-89K18.1, RP11-959F10.4, RP13-347D8.1, RP5-862K6.4, RPA2P3, RPL34P17, TSPY17P, VN1R104P, Z84721.4, ANKRD35, ZDHHC12, DNAJC4, ZNF519P3, TMEM203, NELFA, RPL11, CDK11B, ZNF444, SNX19P2, C1QTNF1, KRTAP10-9, TCIM, SFRP1, SLC39A4,
BRINP2, CFB, RPIA, ZNF524, BATF2, F10, IGFLR1, SALL1, MYLKP1, CFDP1, SIM1, UBA52, CCDC124, JAK3, SNCAIP, IFIH1, POU2AF3, TNFSF12, TMEM37, SLC68A1, CSPG4P3Y, CSPG4P4Y, AC009963.6, TRIP6, CLMN

Transcription factor: ZBTB12 (zinc finger and BTB domain containing 12)
